Organism: Homo sapiens
Source: Enrichr library HuBMAP ASCTplusB augmented 2022
Set type: marker genes of a cell type
Resource: https://hubmapconsortium.github.io/ccf-asct-reporter/

Genes (102):
- KRT19 (keratin 19)
- KRT7 (keratin 7)
- RP11-270B14.1
- RP11-270C12.3
- RP11-270F18.2
- RP11-270L13.1
- RP11-270M14.1
- RP11-271C24.3
- RP11-271K11.1
- RP11-271K11.5
- RP11-271K11.6
- RP11-272G22.1
- RP11-272G22.2
- RP11-272G22.3
- RP11-272J7.6
- RP11-272L13.2
- RP11-272L13.4
- RP11-272M24.2
- RP11-272P10.3
- RP11-273P3.1
- RP11-274B18.3
- RP11-274B21.1
- RP11-274B21.12
- RP11-274B21.13
- RP11-274B21.2
- RP11-274B21.3
- RP11-274B21.4
- RP11-274B21.5
- RP11-274E6.1
- RP11-274E7.1
- RP11-274E7.2
- RP11-274J15.2
- RP11-281B1.2
- RP11-281H11.2
- RP11-281J9.1
- RP11-281O15.2
- RP11-281O15.5
- RP11-281O15.7
- RP11-281P11.1
- RP11-282M16.1
- RP11-282M24.1
- RP11-283C24.2
- RP11-284B18.3
- RP11-284H12.1
- RP11-284L19.1
- RP11-285A15.1
- RP11-285M22.2
- RP11-286B5.1
- RP11-286H14.1
- RP11-286H14.2
- RP11-286H14.4
- RP11-286N22.8
- RP11-287D1.3
- RP11-287F9.1
- RP11-287J9.1
- RP11-288C17.1
- RP11-288C17.3
- RP11-288D15.1
- RP11-288E14.2
- RP11-288G3.3
- RP11-288G3.4
- RP11-288H12.3
- RP11-288K12.1
- RP11-289A15.1
- RP11-289E15.1
- RP11-289I10.2
- RP11-289I10.3
- RP11-289K10.1
- RP11-28B23.1
- RP11-28O3.1
- RP11-28P17.3
- RP11-290D2.5
- RP11-290H9.2
- RP11-290I21.2
- RP11-290L1.4
- RP11-290L1.6
- RP11-290L1.7
- RP11-290L7.3
- RP11-290L7.5
- RP11-290O12.1
- RP11-290P14.2
- RP11-291C6.1
- RP11-291H24.1
- RP11-291L19.1
- RP11-291L22.9
- RP11-291O7.1
- RP11-292B8.2
- RP11-292I17.1
- RP11-292K15.1
- RP11-292K15.2
- RP11-293A21.2
- RP11-293B20.2
- RP11-293B7.1
- RP11-293D9.2
- RP11-293F5.8
- RP11-293G6__B.8
- RP11-293I14.2
- RP11-293K19.1
- RP11-294C11.1
- RP11-294C11.10
- RP11-294C11.11
- RP11-294C11.3

Set: Transitional Epithelial cell - Large Intestine
